Set: PMC8296534-12885 2021 8309 MOESM1 ESM.docx-0-AKT2 AKT2
Species: Homo sapiens
Database: Enrichr library Rummagene kinases
Study: PMC8296534
Set type: gene sets mined from supplementary tables of open-access papers
Resource: https://rummagene.com/

Genes (106):
- HSP90AB1 (heat shock protein 90 alpha family class B member 1)
- HSP90AA1 (heat shock protein 90 alpha family class A member 1)
- JAK1 (Janus kinase 1)
- FAT2 (FAT atypical cadherin 2)
- PTK2 (protein tyrosine kinase 2)
- EZH2 (enhancer of zeste 2 polycomb repressive complex 2 subunit)
- MRE11 (MRE11 double strand break repair nuclease)
- ABCC2 (ATP binding cassette subfamily C member 2)
- MYD88 (MYD88 innate immune signal transduction adaptor)
- PMS1 (PMS1 homolog 1, mismatch repair system component)
- CD274 (CD274 molecule)
- NPM1 (nucleophosmin 1)
- H2AC4 (H2A clustered histone 4)
- ETV5 (ETS variant transcription factor 5)
- ROBO2 (roundabout guidance receptor 2)
- COPS2 (COP9 signalosome subunit 2)
- ING1 (inhibitor of growth family member 1)
- TBX22 (T-box transcription factor 22)
- LRP1B (LDL receptor related protein 1B)
- ARFGEF2 (ARF guanine nucleotide exchange factor 2)
- SUZ12 (SUZ12 polycomb repressive complex 2 subunit)
- OR4C6 (olfactory receptor family 4 subfamily C member 6)
- MLLT3 (MLLT3 super elongation complex subunit)
- CDH23 (cadherin related 23)
- PDCD1LG2 (programmed cell death 1 ligand 2)
- ASTN1 (astrotactin 1)
- PPP1R17 (protein phosphatase 1 regulatory subunit 17)
- FN1 (fibronectin 1)
- HSP90AB3P (heat shock protein 90 alpha family class B member 3, pseudogene)
- CSMD1 (CUB and Sushi multiple domains 1)
- FZD1 (frizzled class receptor 1)
- CAMTA1 (calmodulin binding transcription activator 1)
- PRKCI (protein kinase C iota)
- BRIP1 (BRCA1 interacting DNA helicase 1)
- EPHB1 (EPH receptor B1)
- ADAMTS5 (ADAM metallopeptidase with thrombospondin type 1 motif 5)
- WNK1 (WNK lysine deficient protein kinase 1)
- STK11 (serine/threonine kinase 11)
- MED12 (mediator complex subunit 12)
- FLT1 (fms related receptor tyrosine kinase 1)
- NUP107 (nucleoporin 107)
- HECW1 (HECT, C2 and WW domain containing E3 ubiquitin protein ligase 1)
- SRGAP3 (SLIT-ROBO Rho GTPase activating protein 3)
- BRINP3 (BMP/retinoic acid inducible neural specific 3)
- MYO3A (myosin IIIA)
- ELAC2 (elaC ribonuclease Z 2)
- ANGPT1 (angiopoietin 1)
- XRCC2 (X-ray repair cross complementing 2)
- DYSF (dysferlin)
- ELF3 (E74 like ETS transcription factor 3)
- MSR1 (macrophage scavenger receptor 1)
- PTPRU (protein tyrosine phosphatase receptor type U)
- MCM3 (minichromosome maintenance complex component 3)
- KLB (klotho beta)
- BCL11A (BCL11 transcription factor A)
- ERBB2 (erb-b2 receptor tyrosine kinase 2)
- RECQL4 (RecQ like helicase 4)
- LZTS1 (leucine zipper tumor suppressor 1)
- YY1AP1 (YY1 associated protein 1)
- BARD1 (BRCA1 associated RING domain 1)
- GON4L (gon-4 like)
- NOS3 (nitric oxide synthase 3)
- SOS1 (SOS Ras/Rac guanine nucleotide exchange factor 1)
- NCSTN (nicastrin)
- BIRC3 (baculoviral IAP repeat containing 3)
- PTPN11 (protein tyrosine phosphatase non-receptor type 11)
- JARID2 (jumonji and AT-rich interaction domain containing 2)
- ATM (ATM serine/threonine kinase)
- PRKN (parkin RBR E3 ubiquitin protein ligase)
- PIK3C2B (phosphatidylinositol-4-phosphate 3-kinase catalytic subunit type 2 beta)
- TYR (tyrosinase)
- GNA11 (G protein subunit alpha 11)
- RET (ret proto-oncogene)
- USP8 (ubiquitin specific peptidase 8)
- PLCG2 (phospholipase C gamma 2)
- SLIT1 (slit guidance ligand 1)
- TP63 (tumor protein p63)
- DNAJC11 (DnaJ heat shock protein family (Hsp40) member C11)
- DDX3X (DEAD-box helicase 3 X-linked)
- TERT (telomerase reverse transcriptase)
- GLI2 (GLI family zinc finger 2)
- RXRA (retinoid X receptor alpha)
- CDKN2A (cyclin dependent kinase inhibitor 2A)
- SDHA (succinate dehydrogenase complex flavoprotein subunit A)
- CYP19A1 (cytochrome P450 family 19 subfamily A member 1)
- SMAD4 (SMAD family member 4)
- LIFR (LIF receptor subunit alpha)
- HSP90AA4P (heat shock protein 90 alpha family class A member 4, pseudogene)
- IGSF10 (immunoglobulin superfamily member 10)
- CNOT4 (CCR4-NOT transcription complex subunit 4)
- HNRNPDL (heterogeneous nuclear ribonucleoprotein D like)
- FGF23 (fibroblast growth factor 23)
- ZNF638 (zinc finger protein 638)
- TOP1 (DNA topoisomerase I)
- SERPINA7 (serpin family A member 7)
- TJP1 (tight junction protein 1)
- PCSK7 (proprotein convertase subtilisin/kexin type 7)
- CTNNA1 (catenin alpha 1)
- CCNB3 (cyclin B3)
- TSHR (thyroid stimulating hormone receptor)
- SHH (sonic hedgehog signaling molecule)
- CHI3L1 (chitinase 3 like 1)
- CDKN2B (cyclin dependent kinase inhibitor 2B)
- GRM3 (glutamate metabotropic receptor 3)
- KNSTRN (kinetochore localized astrin (SPAG5) binding protein)
- H2AC8 (H2A clustered histone 8)
